GTF2F2 (general transcription factor IIF subunit 2)
Homo sapiens, TransmiR v3, ChIP-seq

Level 2: binding at a promoter supported by high-throughput data (1):
hsa-mir-4485
